Organism: Homo sapiens
Source: Enrichr library GeDiPNet 2023
Set type: genes associated with a disease
Resource: http://gedipnet.bicnirrh.res.in/

Genes (22):
- PVT1 (Pvt1 oncogene)
- TSBP1-AS1 (TSBP1 and BTNL2 antisense RNA 1)
- HLA-DRB1 (major histocompatibility complex, class II, DR beta 1)
- KLHDC8B (kelch domain containing 8B)
- LPP (LIM domain containing preferred translocation partner in lipoma)
- GATA3 (GATA binding protein 3)
- IFNA2 (interferon alpha 2)
- CFLAR (CASP8 and FADD like apoptosis regulator)
- AHI1 (Abelson helper integration site 1)
- HLA-DRB9 (major histocompatibility complex, class II, DR beta 9 (pseudogene))
- UPF3A (UPF3A regulator of nonsense mediated mRNA decay)
- PTPN1 (protein tyrosine phosphatase non-receptor type 1)
- CSF3 (colony stimulating factor 3)
- TSBP1 (testis expressed basic protein 1)
- NFKBIA (NFKB inhibitor alpha)
- UGT1A1 (UDP glucuronosyltransferase family 1 member A1)
- TNFRSF8 (TNF receptor superfamily member 8)
- REL (REL proto-oncogene, NF-kB subunit)
- MTHFD2 (methylenetetrahydrofolate dehydrogenase (NADP+ dependent) 2, methenyltetrahydrofolate cyclohydrolase)
- HLA-F-AS1 (HLA-F antisense RNA 1)
- CLEC16A (C-type lectin domain containing 16A)
- GSTP1 (glutathione S-transferase pi 1)

Gene set: Classical Hodgkin Lymphoma
